GO term: cystine:glutamate antiporter activity
Species: Bos taurus
Database: Gene Ontology annotations
Description: Enables the transfer of a solute or solutes from one side of a membrane to the other according to the reaction: cystine(out) + glutamate(in) = cystine(in) + glutamate(out).
Identifier: GO:0015327
Parent terms: is a sulfur amino acid transmembrane transporter activity; is a L-glutamate transmembrane transporter activity; is a antiporter activity; is a modified amino acid transmembrane transporter activity
Aspect: molecular function
Evidence codes: IBA biological aspect of ancestor; IEA electronic annotation

Genes annotated directly (1):
- SLC7A11 (solute carrier family 7 member 11): enables, IBA; IEA
